regulation of mitotic sister chromatid separation
Canis lupus familiaris, Gene Ontology annotations

Any process that modulates the frequency, rate or extent of mitotic sister chromatid separation. Mitotic sister chromatid separation is the process in which sister chromatids are physically detached from each other during mitosis.

Identifier: GO:0010965
Parent terms: is a regulation of chromosome separation
Regulates: regulates mitotic sister chromatid separation
Child terms with annotated genes: regulation of mitotic cell cycle spindle assembly checkpoint (11); positive regulation of mitotic sister chromatid separation (9); negative regulation of mitotic sister chromatid separation (26)
Aspect: biological process
Evidence codes: IEA electronic annotation

Genes annotated directly (1):
- TPR (translocated promoter region, nuclear basket protein): involved in, IEA

Further genes annotated to more specific terms (39):
ATM, RAD21, CDC20, FBXO5, KLHL22, MAD2L1BP, TTK, SKA3, ZW10, ZNF207, BIRC5, TEX14, MAD2L1, USP44, MAD1L1, TRIP13, ANAPC5, CDC23, BUB1, KNTC1, ZWILCH, SPDL1, HASPIN, NDC80, A0A8I3P4A2,
CDK5RAP2, XRCC3, ZWINT, ANAPC11, CDC16, IK, LOC100687713, GEN1, ANAPC15, PLK1, LOC100684931, LCMT1, ANAPC7, BUB1B
